Positive Regulation of DNA Recombination (GO:0045911)
Homo sapiens, Enrichr library GO Biological Process 2026

Set type: genes annotated to a Gene Ontology biological process
Resource: http://www.geneontology.org/

Genes (58):
ACTB, ACTL6A, ACTR2, ARID2, BRD8, CREBBP, DMAP1, EP400, EPC1, EPC2, ERCC2, ERCC6, FANCB, FUS, HDGFL2, HELQ, HMCES, ING3, KAT5, KHDC3L, KMT5B, KMT5C, MAD2L2, MBTD1, MEAF6,
MORF4L1, MORF4L2, MRGBP, MRNIP, NBN, OOEP, PARP1, PAXIP1, PELI1, PIAS4, PRDM9, PRMT1, RAD51AP1, RIF1, RNF126, RNF8, RUVBL1, RUVBL2, SHLD1, SHLD2, SHLD3, SKP2, TFRC, TIMELESS, TP53BP1,
TRRAP, UCHL3, VPS72, WAS, WDR48, WRAP53, YEATS4, ZCWPW1
